Organism: Danio rerio
Source: FishEnrichr library GO Biological Process GeneRIF Predicted zscore
Set type: genes predicted for the term from their co-expression with genes already linked to it

Genes (102):
- actl6a (actin like 6A)
- ajuba (ajuba LIM protein)
- akap12b (A-kinase anchoring protein 12b)
- amotl2a (angiomotin like 2a)
- apela (apelin receptor early endogenous ligand)
- arf1 (ARF GTPase 1)
- arf5 (ADP-ribosylation factor 5)
- asb11 (ankyrin repeat and SOCS box containing 11)
- aspm (assembly factor for spindle microtubules)
- bmp2b (bone morphogenetic protein 2b)
- ccnd1 (cyclin D1)
- ccne1 (cyclin E1)
- cdc25b (cell division cycle 25B)
- cdk2 (cyclin dependent kinase 2)
- cdkn1ca (cyclin dependent kinase inhibitor 1Ca)
- cdt1 (chromatin licensing and DNA replication factor 1)
- cenpw (centromere protein W)
- chd7 (chromodomain helicase DNA binding protein 7)
- ctcf (CCCTC-binding factor (zinc finger protein))
- dbx1b (developing brain homeobox 1b)
- ddx39ab (DExD-box helicase 39Ab)
- dhfr (dihydrofolate reductase)
- dkc1 (dyskerin pseudouridine synthase 1)
- dla (deltaA)
- dld (deltaD)
- dtl (denticleless E3 ubiquitin protein ligase adapter)
- dvl2 (dishevelled segment polarity protein 2)
- eif4ebp3l (eukaryotic translation initiation factor 4E binding protein 3, like)
- elavl1a (ELAV like RNA binding protein 1a)
- esco2 (establishment of sister chromatid cohesion N-acetyltransferase 2)
- etv4 (ETS variant transcription factor 4)
- ezh2 (enhancer of zeste 2 polycomb repressive complex 2 subunit)
- fbl (fibrillarin rRNA 2'-O-methyltransferase)
- fgf3 (fibroblast growth factor 3)
- fgfr1a (fibroblast growth factor receptor 1a)
- foxh1 (forkhead box H1)
- gdf3 (growth differentiation factor 3)
- gpc4 (glypican 4)
- gsc (goosecoid)
- gspt1l (G1 to S phase transition 1, like)
- has2 (hyaluronan synthase 2)
- hcfc1a (host cell factor C1a)
- hdac1 (histone deacetylase 1)
- her5 (hairy-related 5)
- her8a (hairy-related 8a)
- id1 (inhibitor of DNA binding 1, HLH protein)
- igf2bp1 (insulin like growth factor 2 mRNA binding protein 1)
- lbr (lamin B receptor)
- lft1 (lefty1)
- mapk14a (mitogen-activated protein kinase 14a)
- metap2b (methionyl aminopeptidase 2b)
- mych (myelocytomatosis oncogene homolog)
- ncaph (non-SMC condensin I complex, subunit H)
- neurog1 (neurogenin 1)
- nipblb (NIPBL cohesin loading factor b)
- nucleolin (nucleolin multifunctional protein)
- nusap1 (nucleolar and spindle associated protein 1)
- pak4 (p21 protein (Cdc42/Rac)-activated kinase 4)
- pcdh18b (protocadherin 18b)
- pcna (proliferating cell nuclear antigen)
- pip5k1aa (phosphatidylinositol-4-phosphate 5-kinase, type I, alpha, a)
- plrg1 (pleiotropic regulator 1)
- pou5f3 (POU domain, class 5, transcription factor 3)
- prim1 (DNA primase subunit 1)
- rac1a (Rac family small GTPase 1a)
- racgap1 (Rac GTPase activating protein 1)
- rad21a (RAD21 cohesin complex component a)
- rap1aa (RAP1A, member of RAS oncogene family a)
- rarab (retinoic acid receptor, alpha b)
- ror2 (receptor tyrosine kinase-like orphan receptor 2)
- ruvbl2 (RuvB-like AAA ATPase 2)
- ryk (receptor like tyrosine kinase)
- sae1 (SUMO1 activating enzyme subunit 1)
- sall4 (spalt-like transcription factor 4)
- selenoh (selenoprotein H)
- slc16a1b (solute carrier family 16 member 1b)
- slc43a1a (solute carrier family 43 member 1a)
- smarca4a (SWI/SNF related BAF chromatin remodeling complex subunit ATPase 4a)
- smo (smoothened, frizzled class receptor)
- snai1a (snail family zinc finger 1a)
- snu13b (SNU13 homolog, small nuclear ribonucleoprotein b (U4/U6.U5))
- snw1 (SNW domain containing 1)
- sox11a (SRY-box transcription factor 11a)
- sox11b (SRY-box transcription factor 11b)
- sox19a (SRY-box transcription factor 19a)
- sox3 (SRY-box transcription factor 3)
- ssrp1a (structure specific recognition protein 1a)
- stm (starmaker)
- tbx16 (T-box transcription factor 16)
- tdgf1 (teratocarcinoma-derived growth factor 1)
- tnpo2a (transportin 2a)
- tor1 (torsin family 1)
- tp53 (tumor protein p53)
- ttk (ttk protein kinase)
- uhrf1 (ubiquitin-like with PHD and ring finger domains 1)
- vangl2 (VANGL planar cell polarity protein 2)
- vgll4l (vestigial like 4 like)
- vox (ventral homeobox)
- vrtn (vertebrae development associated)
- wee1 (WEE1 G2 checkpoint kinase)
- wnt11 (wingless-type MMTV integration site family, member 11)
- yap1 (Yes1 associated transcriptional regulator)

Gene list: cranial nerve development (GO:0021545)
